Organism: Homo sapiens
Source: Harmonizome dataset NURSA Protein Complexes
Set type: protein complex
Association: protein-protein complex associations by identification of protein in complex recovered using IP-MS
Measurement: protein complex by immuno-precipitation followed by mass spectrometry

Genes (116):
- ACTG1 (actin gamma 1)
- ADSL (adenylosuccinate lyase)
- AHNAK (AHNAK nucleoprotein)
- ANLN (anillin, actin binding protein)
- API5 (apoptosis inhibitor 5)
- C4B (complement C4B (Chido/Rodgers blood group))
- CCAR2 (cell cycle and apoptosis regulator 2)
- CCT2 (chaperonin containing TCP1 subunit 2)
- CCT7 (chaperonin containing TCP1 subunit 7)
- CCT8 (chaperonin containing TCP1 subunit 8)
- CDC23 (cell division cycle 23)
- CEP85 (centrosomal protein 85)
- CHD9 (chromodomain helicase DNA binding protein 9)
- CHTF18 (chromosome transmission fidelity factor 18)
- CKAP5 (cytoskeleton associated protein 5)
- CLINT1 (clathrin interactor 1)
- CYFIP1 (cytoplasmic FMR1 interacting protein 1)
- DCD (dermcidin)
- DDB1 (damage specific DNA binding protein 1)
- DDX17 (DEAD-box helicase 17)
- DDX19A (DEAD-box helicase 19A)
- DDX39A (DExD-box helicase 39A)
- DDX3Y (DEAD-box helicase 3 Y-linked)
- DDX41 (DEAD-box helicase 41)
- DDX5 (DEAD-box helicase 5)
- DSP (desmoplakin)
- DTL (denticleless E3 ubiquitin protein ligase adapter)
- EEF1A1 (eukaryotic translation elongation factor 1 alpha 1)
- EEF1A2 (eukaryotic translation elongation factor 1 alpha 2)
- EIF4A2 (eukaryotic translation initiation factor 4A2)
- FHL3 (four and a half LIM domains 3)
- FLNA (filamin A)
- GEN1 (GEN1 structure-specific endonuclease)
- GIGYF2 (GRB10 interacting GYF protein 2)
- GNGT1 (G protein subunit gamma transducin 1)
- GTF2I (general transcription factor IIi)
- GTF3C3 (general transcription factor IIIC subunit 3)
- HCFC1 (host cell factor C1)
- HDAC1 (histone deacetylase 1)
- HLTF (helicase like transcription factor)
- HNRNPK (heterogeneous nuclear ribonucleoprotein K)
- HNRNPM (heterogeneous nuclear ribonucleoprotein M)
- HNRNPU (heterogeneous nuclear ribonucleoprotein U)
- HSP90AA1 (heat shock protein 90 alpha family class A member 1)
- HSP90AB1 (heat shock protein 90 alpha family class B member 1)
- HSPA1B (heat shock protein family A (Hsp70) member 1B)
- HSPA1L (heat shock protein family A (Hsp70) member 1 like)
- HSPA2 (heat shock protein family A (Hsp70) member 2)
- HSPA5 (heat shock protein family A (Hsp70) member 5)
- HSPA6 (heat shock protein family A (Hsp70) member 6)
- HSPA8 (heat shock protein family A (Hsp70) member 8)
- HSPB1 (heat shock protein family B (small) member 1)
- IGFBP3 (insulin like growth factor binding protein 3)
- IQGAP1 (IQ motif containing GTPase activating protein 1)
- JUP (junction plakoglobin)
- KIF20A (kinesin family member 20A)
- KIF23 (kinesin family member 23)
- KIFC1 (kinesin family member C1)
- LMNA (lamin A/C)
- MAD1L1 (mitotic arrest deficient 1 like 1)
- MAGED2 (MAGE family member D2)
- MATR3 (matrin 3)
- MEFV (MEFV innate immunity regulator, pyrin)
- MKI67 (marker of proliferation Ki-67)
- MRE11 (MRE11 double strand break repair nuclease)
- MSH2 (mutS homolog 2)
- MSH6 (mutS homolog 6)
- MTA2 (metastasis associated 1 family member 2)
- NELFB (negative elongation factor complex member B)
- NIBAN2 (niban apoptosis regulator 2)
- NUMA1 (nuclear mitotic apparatus protein 1)
- NUSAP1 (nucleolar and spindle associated protein 1)
- PARP1 (poly(ADP-ribose) polymerase 1)
- PCBP1 (poly(rC) binding protein 1)
- PCBP2 (poly(rC) binding protein 2)
- PDS5A (PDS5 cohesin associated factor A)
- PHLDB1 (pleckstrin homology like domain family B member 1)
- PTBP1 (polypyrimidine tract binding protein 1)
- PTBP2 (polypyrimidine tract binding protein 2)
- PUF60 (poly(U) binding splicing factor 60)
- RACGAP1 (Rac GTPase activating protein 1)
- RAD50 (RAD50 double strand break repair protein)
- RANGAP1 (Ran GTPase activating protein 1)
- RAVER1 (ribonucleoprotein, PTB binding 1)
- RBM25 (RNA binding motif protein 25)
- RIF1 (replication timing regulatory factor 1)
- RPLP1 (ribosomal protein lateral stalk subunit P1)
- RPRD2 (regulation of nuclear pre-mRNA domain containing 2)
- RUVBL2 (RuvB like AAA ATPase 2)
- SEC23IP (SEC23 interacting protein)
- SEC31A (SEC31 homolog A, COPII component)
- SEPTIN2 (septin 2)
- SEPTIN9 (septin 9)
- SFPQ (splicing factor proline and glutamine rich)
- SLC46A3 (solute carrier family 46 member 3)
- SMARCC2 (SWI/SNF related BAF chromatin remodeling complex subunit C2)
- SMC1A (structural maintenance of chromosomes 1A)
- SMC3 (structural maintenance of chromosomes 3)
- SMC4 (structural maintenance of chromosomes 4)
- TARDBP (TAR DNA binding protein)
- TDP1 (tyrosyl-DNA phosphodiesterase 1)
- TOP2A (DNA topoisomerase II alpha)
- TPR (translocated promoter region, nuclear basket protein)
- TRIM29 (tripartite motif containing 29)
- TTK (TTK protein kinase)
- TUBA1C (tubulin alpha 1c)
- TUBA3E (tubulin alpha 3e)
- TUBB (tubulin beta class I)
- TUBB2A (tubulin beta 2A class IIa)
- TUBB4B (tubulin beta 4B class IVb)
- TUBB6 (tubulin beta 6 class V)
- TUBB7P (tubulin beta 7 pseudogene)
- UBA52 (ubiquitin A-52 residue ribosomal protein fusion product 1)
- VEZF1 (vascular endothelial zinc finger 1)
- ZBTB49 (zinc finger and BTB domain containing 49)
- ZC3H11A (zinc finger CCCH-type containing 11A)

Gene set: BL2269 (TDP1)
